Organism: Caenorhabditis elegans
Source: WormEnrichr library Coexpression Predicted GO Molecular Function 2018
Set type: genes predicted for the term from their co-expression with genes already linked to it

Genes (200):
aat-5, abt-2, abts-1, abts-3, ace-2, acr-19, aex-3, aldo-1, amt-2, amt-3, arrd-17, avr-14, avr-15, cal-4, camt-1, cat-1, cca-1, ccb-1, cccp-1, ceh-14, cest-19, cfi-1, cha-1, che-7, cho-1,
ckk-1, ckr-2, clip-1, cmk-1, cpna-4, cpna-5, daf-37, daf-7, dgk-1, dkf-2, dlk-1, dnbp-1, dop-1, dop-2, dop-3, dop-5, dop-6, dyn-1, eat-4, eat-6, egl-19, egl-2, egl-21, egl-23, egl-3,
egl-36, exp-2, F10E7.9, F21D12.3, flp-1, flp-13, flp-18, flp-7, flp-9, gap-1, gar-1, gar-2, gbb-1, gbb-2, glb-6, glc-3, glr-3, glr-5, gnrr-4, gpa-2, gpa-3, gpa-7, gpcp-1, H10E21.5, hda-4,
hif-1, ida-1, inx-1, jnk-1, K11H12.9, kcc-2, kcnl-1, kcnl-2, kcnl-3, kin-2, kin-29, klp-4, klu-1, klu-2, kvs-1, kvs-3, kvs-5, let-756, lgc-30, lgc-39, lgc-41, lgc-46, lgc-50, lgc-56, lgc-58,
lin-14, lron-14, M03C11.1, marc-5, mca-3, mec-1, mec-4, mef-2, mgl-2, mgl-3, mod-1, mrp-1, mrp-2, ncx-4, nep-2, nhr-6, nkb-1, npr-16, npr-18, npr-27, npr-28, npr-3, npr-4, nsf-1, odr-10,
odr-3, pck-1, pde-1, pde-4, pde-6, pdfr-1, pef-1, pitp-1, pkc-1, plc-1, ptl-1, ptp-3, rab-3, sad-1, saeg-1, sbt-1, scd-2, seb-3, ser-3, shk-1, shl-1, shw-1, slo-1, slo-2, sma-9,
snt-1, snt-3, snt-4, snt-7, sta-1, sulp-1, syd-1, T04C9.1, tag-180, tat-2, tax-6, tba-5, tbc-16, tbc-8, tmc-1, tom-1, tpa-1, trk-1, trp-1, trp-2, tub-2, twk-17, twk-39, twk-43, twk-7,
twnk-1, tyra-3, ubc-17, ubc-21, unc-10, unc-103, unc-104, unc-13, unc-14, unc-16, unc-18, unc-2, unc-25, unc-31, unc-36, unc-43, unc-49, unc-53, unc-58, unc-7, unc-73, unc-77, unc-80, unc-9, zfh-2

Gene list: calcium ion transmembrane transporter activity (GO:0015085)
